# protein transmembrane import into intracellular organelle (GO:0044743)

Organism: Saccharomyces cerevisiae
Source: YeastEnrichr library GO Biological Process 2018
Set type: genes annotated to a Gene Ontology biological process

Genes (66):
AFG1, AFG3, CAJ1, DJP1, ERV1, GPD1, HOT13, HSP10, HSP60, MCX1, MDH2, MDJ2, MDM10, MGE1, MGR2, MIA40, MIC60, MIM1, MIM2, MMM1, OXA1, PAM16, PAM17, PAM18, PEX1,
PEX10, PEX12, PEX18, PEX19, PEX2, PEX21, PEX25, PEX3, PEX5, PEX6, PEX8, PEX9, SAM35, SAM37, SAM50, SDH3, SEC61, SSC1, TIM10, TIM12, TIM13, TIM17, TIM18, TIM21, TIM22,
TIM23, TIM44, TIM50, TIM54, TIM8, TIM9, TOM20, TOM22, TOM40, TOM6, TOM7, TOM70, XDJ1, YME1, YTA12, ZIM17
